mitochondrion distribution
Candida dubliniensis CD36, Gene Ontology annotations

Any process that establishes the spatial arrangement of mitochondria between and within cells.

Identifier: GO:0048311
Synonyms: distribution of mitochondria; mitochondrial distribution
Parent terms: is a mitochondrion localization
Child terms with annotated genes: mitochondrion inheritance (1); intracellular distribution of mitochondria (1)
Aspect: biological process
Evidence codes: IEA electronic annotation

Genes annotated directly (1):
- TUB1 (alpha-tubulin): acts upstream of or within, IEA

Further genes annotated to more specific terms (2):
TUB2 CD36_35300
